pigmentation defects-palmoplantar keratoderma-skin carcinoma syndrome
Homo sapiens, GenCC gene-disease validity submissions

Identifier: MONDO:0018657

Genes (1):
- SASH1 (SAM and SH3 domain containing 1): limited (autosomal recessive, Ambry Genetics); limited (autosomal recessive, Labcorp Genetics (formerly Invitae)) PMID:25315659; supportive (autosomal recessive, Orphanet) PMID:25315659
